Gene list: Skin Papilloma
Species: Homo sapiens
Database: Harmonizome dataset DisGeNET Gene-Disease Associations
Link: https://www.disgenet.org/browser/0/1/0/C0347390
Set type: disease
Association: gene-disease associations curated from genetic association studies
Measurement: genetic association by data aggregation from genome-wide association and other genetic association studies

Genes (8):
PKHD1, CDC42BPA, RAC1, IFNAR1, PARP1, PTEN, PLAT, CCND3
